Organism: Homo sapiens
Source: GenCC gene-disease validity submissions

Genes (1):
- SUMO1 (small ubiquitin like modifier 1): limited (unknown, Labcorp Genetics (formerly Invitae)) PMID:16990542 PMID:19137569; limited (autosomal dominant, G2P) PMID:16990542

Disease: orofacial cleft 10
Identifier: MONDO:0013378
